AQP12B
Homo sapiens, miEAA, miRTarBase mature

microRNAs (2):
hsa-miR-10a-5p, hsa-miR-16-5p
